Relations of Homo sapiens WASHC3 in curated interaction databases, through Pathway Commons

WASHC3 interacts with ABI2 (IntAct/BioGRID/HPRD) [PMID 16189514, 29892012, 31515488, 32296183]; ACAA1 (BioGRID) [PMID 33961781]; ACTG1 (BioGRID) [PMID 35271311]; ALDH1A2 (BioGRID) [PMID 33961781]; ARL8A (BioGRID) [PMID 33961781]; ATG101 (IntAct/BioGRID) [PMID 28514442, 33961781]; ATG13 (IntAct/BioGRID) [PMID 28514442, 33961781]; BANP (IntAct/BioGRID) [PMID 28514442, 33961781]; BFSP2 (IntAct/BioGRID) [PMID 32296183]; BICD2 (IntAct/BioGRID) [PMID 28514442, 33961781]; BLOC1S1 (IntAct/BioGRID) [PMID 28514442, 33961781]; BLOC1S2 (IntAct/BioGRID) [PMID 28514442, 32296183, 33961781]; BLOC1S4 (IntAct/BioGRID) [PMID 28514442, 33961781]; BLOC1S6 (IntAct/BioGRID/HPRD) [PMID 16189514, 31515488, 32296183, 33961781]; BRK1 (IntAct/BioGRID) [PMID 28514442, 33961781]; C20orf202 (IntAct/BioGRID) [PMID 32296183]; CAPZA1 (BioGRID) [PMID 33961781, 35831314]; CAPZA2 (IntAct/BioGRID) [PMID 26186194, 28514442, 33961781]; CAPZB (BioGRID) [PMID 33961781, 35271311, 35831314]; CCDC197 (IntAct/BioGRID) [PMID 32296183]; CCHCR1 (IntAct/BioGRID) [PMID 25416956, 28514442, 29892012, 32296183, 33961781]; CD276 (BioGRID) [PMID 33961781]; CENPK (IntAct/BioGRID) [PMID 32296183]; CEP128 (IntAct/BioGRID) [PMID 26638075]; CEP55 (IntAct/BioGRID) [PMID 25416956, 31515488, 32296183].
WASHC3 interacts with CKAP4 (BioGRID) [PMID 21988832]; COG6 (IntAct/BioGRID) [PMID 28514442, 32296183]; CYRIB (BioGRID) [PMID 33961781]; DNAJC13 (BioGRID) [PMID 35271311]; DTNBP1 (IntAct/BioGRID) [PMID 25416956, 28514442]; EPHX1 (BioGRID) [PMID 33961781]; FKBP15 (BioGRID) [PMID 33961781]; GCC2 (IntAct/BioGRID) [PMID 28514442, 33961781]; GDF9 (IntAct/BioGRID/HPRD) [PMID 16169070]; GGA1 (IntAct/BioGRID) [PMID 28514442, 33961781]; GNG13 (IntAct/BioGRID) [PMID 32296183]; GOLGA2 (IntAct/BioGRID) [PMID 25416956, 32296183]; GOLGA3 (IntAct/BioGRID) [PMID 28514442]; GOLGA4 (IntAct/BioGRID) [PMID 28514442, 33961781]; HAUS1 (IntAct/BioGRID) [PMID 21516116, 25416956, 32296183]; HDLBP (BioGRID) [PMID 33961781]; HJURP (BioGRID) [PMID 33961781]; HNF4A (BIND) [PMID 14988562]; HNRNPL (BioGRID) [PMID 28611215]; HORMAD2 (BioGRID) [PMID 33961781]; HSBP1 (IntAct/BioGRID/HPRD) [PMID 16189514, 25416956, 28514442, 31515488, 32296183, 33961781]; HSF2 (IntAct/BioGRID) [PMID 28514442, 33961781]; HSPB1 (IntAct/BioGRID) [PMID 25277244]; IER3IP1 (IntAct/BioGRID) [PMID 28514442, 33961781]; IFITM1 (BioGRID) [PMID 34709727].
WASHC3 interacts with IFITM3 (BioGRID) [PMID 34709727]; IFT20 (IntAct/BioGRID) [PMID 25416956, 31515488]; IKBIP (IntAct/BioGRID) [PMID 28514442, 32296183]; IL18 (IntAct/BioGRID) [PMID 28514442, 33961781]; INSYN1 (IntAct/BioGRID) [PMID 32296183, 33961781]; IVD (BioGRID) [PMID 33961781]; KDM1A (IntAct/BioGRID) [PMID 25416956, 32296183]; KNSTRN (IntAct/BioGRID) [PMID 32296183]; KRT27 (IntAct/BioGRID) [PMID 32296183]; KRT6A (IntAct/BioGRID/HPRD) [PMID 16189514]; KRT71 (IntAct/BioGRID) [PMID 32296183]; KRT75 (IntAct/BioGRID) [PMID 32296183]; LAMC1 (IntAct/BioGRID/HPRD) [PMID 16169070]; LHX4 (IntAct/BioGRID) [PMID 32296183]; LMNB2 (IntAct/BioGRID) [PMID 32296183]; LUC7L2 (IntAct/BioGRID/HPRD) [PMID 16169070]; MCRS1 (IntAct/BioGRID/HPRD) [PMID 16189514, 19060904, 25416956, 31515488, 32296183]; MCTS1 (BioGRID) [PMID 33961781]; MGAT4A (IntAct/BioGRID) [PMID 28514442, 33961781]; MOB1A (IntAct/BioGRID) [PMID 32296183]; MOB1B (IntAct/BioGRID) [PMID 25416956]; MYOZ1 (IntAct/BioGRID) [PMID 32296183]; NAA10 (BioGRID) [PMID 33961781]; NAV1 (IntAct/BioGRID) [PMID 28514442, 33961781]; NDC80 (IntAct/BioGRID/HPRD) [PMID 16189514, 25416956, 29892012, 31515488, 32296183].
WASHC3 interacts with NDRG1 (BioGRID) [PMID 33961781]; NUDCD2 (BioGRID) [PMID 32665550]; NUP62 (IntAct/BioGRID/HPRD) [PMID 16189514, 21516116, 25416956, 32296183, 33961781]; OPTN (IntAct/BioGRID/HPRD) [PMID 16189514, 21516116, 25416956, 25910212, 26871637, 31515488 and 1 more]; PAPOLA (BioGRID) [PMID 33961781]; PAX6 (IntAct/BioGRID) [PMID 32296183]; PBXIP1 (IntAct/BioGRID/HPRD) [PMID 16189514, 19060904, 31515488]; PCM1 (IntAct/BioGRID/HPRD) [PMID 16189514, 25416956, 31515488, 32296183]; PELI1 (IntAct) [PMID 32296183]; PER2 (BioGRID) [PMID 33961781]; PHOSPHO2 (IntAct/BioGRID) [PMID 32296183]; POC1A (IntAct/BioGRID) [PMID 28514442, 33961781]; POC1B (IntAct/BioGRID) [PMID 28514442, 33961781]; PPP1R8 (BioGRID) [PMID 33961781]; PPP6R3 (BioGRID) [PMID 35831314]; PTN (IntAct/BioGRID/HPRD) [PMID 16169070]; RAB7A (BioGRID) [PMID 34432599]; RABEP1 (IntAct/BioGRID) [PMID 32296183]; RABGAP1 (IntAct/BioGRID) [PMID 28514442, 33961781]; RAP1A (BioGRID) [PMID 33961781]; RB1CC1 (IntAct/BioGRID) [PMID 20562859, 28514442, 33961781]; RET (BioGRID) [PMID 16189514, 25416956, 32296183]; RNF20 (IntAct/BioGRID) [PMID 28514442, 33961781]; RNF40 (IntAct/BioGRID) [PMID 28514442, 33961781]; RNF8 (IntAct) [PMID 32296183].
WASHC3 interacts with SCARA5 (IntAct/BioGRID) [PMID 32296183]; SCLT1 (IntAct/BioGRID) [PMID 26638075]; SDCBP (IntAct/BioGRID) [PMID 25416956, 32296183]; SETDB1 (IntAct/BioGRID) [PMID 28514442, 33961781]; SNAP25 (IntAct/BioGRID) [PMID 19060904]; SNAPIN (IntAct/BioGRID) [PMID 32296183]; SNX1 (BioGRID) [PMID 33961781]; SNX2 (BioGRID) [PMID 33961781]; SNX27 (BioGRID) [PMID 34315543]; SRGAP2B (IntAct/BioGRID) [PMID 32296183]; SRP9 (BioGRID) [PMID 35271311]; SYCE1 (IntAct/BioGRID) [PMID 25416956, 31515488]; TBC1D2B (IntAct/BioGRID) [PMID 28514442, 33961781]; TEX35 (IntAct/BioGRID) [PMID 32296183]; TFIP11 (IntAct/BioGRID) [PMID 30886144, 32296183]; TGOLN2 (IntAct/BioGRID) [PMID 29568061]; TKFC (BioGRID) [PMID 33961781]; TRAF6 (IntAct/BioGRID) [PMID 28514442, 33961781]; TXLNA (IntAct/BioGRID) [PMID 25416956, 31515488, 32296183]; TXLNB (IntAct/BioGRID) [PMID 25416956, 31515488]; ULK1 (IntAct/BioGRID) [PMID 28514442, 33961781]; VPS29 (BioGRID) [PMID 35271311]; VPS35 (BioGRID) [PMID 35271311]; VPS52 (IntAct/BioGRID) [PMID 32296183]; WASF1 (IntAct/BioGRID) [PMID 28514442, 33961781].
WASHC3 interacts with WASF2 (IntAct/BioGRID) [PMID 28514442, 33961781, 35271311]; WASF3 (IntAct/BioGRID) [PMID 28514442]; WASH3P (IntAct/BioGRID) [PMID 28514442, 33961781]; WASH6P (IntAct/BioGRID) [PMID 28514442, 33961781]; WASHC1 (BioGRID) [PMID 32296183]; WASHC2A (IntAct/BioGRID) [PMID 22939629, 28514442, 33961781, 35831314]; WASHC2C (IntAct/BioGRID) [PMID 22939629, 28514442, 33961781, 35831314]; WASHC4 (IntAct/BioGRID) [PMID 22939629, 28514442, 33961781, 35831314]; WASHC5 (IntAct/BioGRID) [PMID 22939629, 28514442, 33961781, 35831314]; ZFP1 (IntAct/BioGRID) [PMID 28514442, 33961781]; ZMPSTE24 (BioGRID) [PMID 33961781]; ZRANB1 (BioGRID) [PMID 35944360].
WASHC3 is in a complex with CAPZA1 (CORUM) [PMID 20498093]; CAPZB (CORUM) [PMID 20498093]; WASH2P (IntAct) [PMID 14681455, 18159949, 23721880]; WASH3P (IntAct) [PMID 14681455, 18159949, 23721880]; WASH4P (IntAct) [PMID 14681455, 18159949, 23721880]; WASH6P (IntAct) [PMID 14681455, 18159949, 23721880]; WASHC1 (IntAct/CORUM) [PMID 14681455, 18159949, 20498093, 23721880]; WASHC2A (IntAct) [PMID 14681455, 18159949, 23721880]; WASHC2C (IntAct/CORUM) [PMID 14681455, 18159949, 20498093, 23721880]; WASHC4 (IntAct/CORUM) [PMID 14681455, 18159949, 20498093, 23721880]; WASHC5 (IntAct/CORUM) [PMID 14681455, 18159949, 20498093, 23721880].